cytoplasm (part 2 of 2)
Caenorhabditis elegans, Gene Ontology annotations

The contents of a cell excluding the plasma membrane and nucleus, but including other subcellular structures.

Identifier: GO:0005737
Parent terms: is a cellular anatomical structure; part of intracellular anatomical structure
Child terms with annotated genes: cytoplasmic ubiquitin ligase complex (4); protein phosphatase type 1 complex (2); cytoplasmic exosome (RNase complex) (10); phagophore assembly site (24); mitochondrion (819); vacuole (240); endoplasmic reticulum (630); endoplasmic reticulum-Golgi intermediate compartment (30); Golgi apparatus (378); cytosol (672); eukaryotic translation initiation factor 2 complex (4); eukaryotic translation initiation factor 2B complex (5); eukaryotic translation initiation factor 3 complex (15); eukaryotic translation elongation factor 1 complex (2); nascent polypeptide-associated complex (2); cytoplasmic microtubule (28); cell cortex (133); acetolactate synthase complex (1); phosphorylase kinase complex (3); protein farnesyltransferase complex (2); Rab-protein geranylgeranyltransferase complex (3); phenylalanine-tRNA ligase complex (2); eukaryotic translation initiation factor 4F complex (8); sarcoplasm (26); methionyl glutamyl tRNA synthetase complex (1); glutamate-cysteine ligase complex (2); translation release factor complex (2); membrane coat (36); SNARE complex (28); SCAR complex (5); PAN complex (2); cytoplasmic vesicle (427); N-terminal protein acetyltransferase complex (9); Atg12-Atg5-Atg16 complex (4); proteasome storage granule (2); pICln-Sm protein complex (5); SMN-Sm protein complex (9); cytoplasmic ribonucleoprotein granule (160); microbody (98); RAVE complex (2); contractile muscle fiber (154); fusome (1); tricarboxylic acid cycle heteromeric enzyme complex (8); perinuclear region of cytoplasm (116); signal recognition particle (12); Ski complex (2); germ plasm (99); yolk (4); phagophore (2); FHF complex (3); translation initiation complex (2); cytosolic translation preinitiation complex (15); WASH complex (6); phosphopantothenoylcysteine decarboxylase complex (1); ciliary plasm (41); dense body (3); cytoplasmic region (12); neuron projection cytoplasm (21); iron-sulfur cluster assembly complex (6); Atg1/ULK1 kinase complex (3)
Aspect: cellular component
Further genes annotated only to more specific terms: 2410
Evidence codes: EXP inferred from experiment; HDA high-throughput direct assay; IBA biological aspect of ancestor; IC inferred by curator; IDA direct assay; IEA electronic annotation; IMP mutant phenotype; ISS sequence or structural similarity; NAS non-traceable author statement; TAS traceable author statement

Genes annotated directly, continued:
- rme-1: is active in, IBA | located in, IDA PMID:11389442; IEA
- rnp-4: located in, IDA PMID:14706697; IEA
- rpn-10: located in, IDA (part of intestinal cell; part of pharyngeal cell; part of hypodermal cell; part of germ line) PMID:26828939; IEA
- rpn-13: is active in, IBA | located in, IEA; ISS
- rpn-2: located in, IDA PMID:18502617
- rsbp-1: located in, HDA (part of body wall muscle cell) PMID:21611156
- rsd-6: located in, IDA PMID:24684930
- rtcb-1: located in, IDA (part of intestinal cell) PMID:25366321; IEA
- ruvb-1: located in, IDA PMID:25437307; IEA
- ruvb-2: located in, IDA PMID:25437307; IEA
- sacy-1: located in, IDA PMID:22887816
- sam-10: located in, EXP PMID:21115607; IEA
- sand-1: located in, IDA PMID:17203072
- sao-1: located in, IDA PMID:19528325
- saps-1: located in, IDA PMID:20040490; IEA
- sas-5: located in, IDA PMID:15232593; IEA
- sas-6: located in, IDA PMID:15665853; IEA
- sax-1: located in, IDA PMID:10982409; IEA
- scc-1: located in, EXP PMID:12808038; IEA
- sdf-9: located in, EXP PMID:12783794; IEA
- sdn-1: located in, EXP PMID:25344071; IEA
- sdz-30: is active in, IBA | located in, IDA PMID:19167332
- sea-2: located in, IDA PMID:21471153; IEA
- sel-10: located in, IDA PMID:19528325; IEA
- sel-2: located in, IDA PMID:17215302; IEA
- sel-5: is active in, IBA | located in, EXP PMID:10581273; IEA
- selt-1.2: located in, EXP PMID:28347729; IEA
- sep-1: is active in, IBA | located in, EXP PMID:17913784; IDA PMID:21878498; IDA (existence overlaps meiotic prophase I) PMID:23401519; IEA
- sepa-1: is active in, IBA | located in, IDA PMID:19167332; EXP PMID:19372764; EXP PMID:21802374; EXP PMID:24140420; 1 more
- sgk-1 (Serine/threonine-protein kinase sgk-1): located in, IDA (part of neuron; part of intestine) PMID:15068796; EXP PMID:26115433; IEA
- shc-1: located in, IDA PMID:18832074; IEA
- sid-2 (Systemic RNA interference defective protein 2): located in, IDA PMID:22902558; IEA
- sid-3 (Tyrosine-protein kinase sid-3): located in, IDA PMID:22912399; IEA
- sir-2.1: located in, IDA PMID:18923081; EXP PMID:26598553; EXP PMID:27650246; IEA
- skn-1: located in, EXP PMID:16166371; EXP PMID:22216003; EXP PMID:26920757; IEA
- sma-1 (Spectrin beta chain): located in, IDA PMID:15890334; IEA
- sma-3: located in, IDA PMID:21408209; IDA PMID:25480452; IEA
- smg-2: is active in, IBA | located in, TAS PMID:11672865; IDA PMID:16914455; IEA
- smg-4: is active in, IBA | located in, IDA PMID:11368911
- smg-5: located in, IDA PMID:16914455
- smg-8: located in, HDA (part of body wall muscle cell) PMID:21611156
- smi-1: located in, IDA PMID:16964508; IEA
- smo-1: located in, EXP PMID:25475837; IEA
- snx-1: located in, IDA PMID:20133524; IDA PMID:21148288; IEA
- sod-1: located in, IC PMID:16234242; IEA
- sor-3: located in, IDA PMID:17215367; IEA
- sorf-1: located in, EXP PMID:26783301; IEA
- sorf-2 (Suppressor of organelle fusion 2): located in, EXP PMID:26783301; IEA
- spas-1: is active in, IBA | located in, IDA PMID:17531954; IDA PMID:18202664
- spat-1: is active in, IBA | located in, IDA PMID:20823068
- spd-2: located in, IDA PMID:27689799
- spd-5: located in, IDA PMID:27689799
- spe-39: is active in, IBA | located in, IDA PMID:14504223; ISS; IEA
- spe-5: located in, IDA PMID:22446317; IEA
- spe-8: located in, EXP PMID:25022984; IEA
- spe-9: located in, IDA PMID:15282160; IEA
- spn-4: is active in, IBA | located in, IDA PMID:12702662
- spr-5: located in, IDA PMID:19379696
- sqst-1: located in, IDA PMID:21802374; IDA PMID:23530068
- sqv-1: is active in, IBA | located in, IDA PMID:12391314; IEA
- sqv-4: located in, IDA PMID:12391315
- sqv-5: located in, IDA PMID:12761549; IEA
- sqv-7: located in, IDA PMID:12391314
- sta-1: is active in, IBA | located in, IDA PMID:16401427; IEA
- sti-1: located in, IDA PMID:19467242; IEA
- stim-1: located in, IDA PMID:16966474
- stn-2: located in, IDA PMID:18791240
- strd-1: located in, EXP PMID:20110331; IEA
- sumv-1: located in, IDA PMID:24882710; IEA
- sup-26: located in, IDA PMID:20921392
- sup-35: is active in, IBA | located in, IDA PMID:19521497
- supr-1: located in, IDA PMID:25194163
- sur-6: located in, EXP PMID:21497766; IEA
- suro-1: located in, IDA PMID:21094156
- sut-1 (SUppressor of Tau pathology): located in, IDA PMID:17576746
- sut-2: is active in, IBA | located in, IDA PMID:19273536; IEA
- swan-1: located in, IDA PMID:16980389
- syd-2: located in, IDA PMID:10517634; IEA
- sys-1: located in, IDA PMID:17296929; IDA PMID:17567664; IDA (part of blastoderm cell) PMID:25819561; IEA
- szy-20: located in, IDA PMID:19081077; IDA PMID:27689799; IEA
- T04D3.1: is active in, IBA | located in, IDA PMID:19167332
- T05H10.1: located in, IDA PMID:23209443
- T20D3.6: located in, HDA (part of body wall muscle cell) PMID:21611156
- T26E3.6: located in, IDA PMID:19528325
- tac-1: located in, IDA PMID:12956950; EXP PMID:17666432; IDA PMID:27689799; IEA
- taf-4: located in, IDA PMID:18854162; IEA
- tat-1: located in, IDA PMID:18939953
- tax-6: is active in, IBA | located in, IDA PMID:11879652; EXP PMID:12221132; IDA PMID:17673661; IEA
- tbce-1: is active in, IBA | located in, HDA (part of body wall muscle cell) PMID:21611156; IEA
- tbg-1: is active in, IBA | located in, IDA PMID:27689799
- tbx-2: located in, IDA PMID:14750151
- tcl-2: located in, IDA PMID:12679102; IEA
- tdc-1: is active in, IBA | located in, EXP PMID:15848803; IEA
- tdp-1: located in, EXP PMID:22792076; IEA
- teg-1: located in, IDA (part of hermaphrodite gonad; part of intestine) PMID:22275078
- tfg-1: located in, IDA PMID:18635357
- tiar-1: located in, IDA PMID:23913578; IDA PMID:25061667; IEA
- tiar-2: located in, IDA PMID:18439994; IDA PMID:25061667
- tir-1: is active in, IDA PMID:15625192 | located in, IEA
- tln-1: is active in, IBA | located in, IDA PMID:28135265
- tmem-135: located in, IDA PMID:21151927
- tmie-1: located in, HDA (part of body wall muscle cell) PMID:21611156
- toca-1: located in, EXP PMID:23150597; EXP PMID:25775511; IEA
- toca-2: located in, IDA PMID:19798448; IEA
- toe-2: located in, EXP PMID:24961802; IEA
- tofu-1: located in, IDA PMID:31216475; IDA PMID:37758951; IEA
- tofu-2: located in, IDA PMID:31216475; IEA
- tofu-6: located in, EXP PMID:31147388; IDA PMID:31216475; IEA
- tost-1: located in, IDA PMID:31216475; IEA
- tra-1: located in, IDA PMID:11703944; IEA
- tra-2: located in, IDA PMID:10391248
- trd-1: located in, EXP PMID:25493563; IEA
- trim-21: located in, EXP PMID:35929733; IEA
- trx-1: located in, IDA PMID:16387300
- trx-3 (protein-disulfide reductase): located in, IDA (part of intestinal cell) PMID:24316195
- tth-1: located in, EXP PMID:15269284; IEA
- ttx-7: is active in, IBA | located in, IDA PMID:17158747; IEA
- tub-1 (Tubby protein homolog 1): located in, EXP PMID:15790967; EXP PMID:16054097; IDA PMID:31259686; IEA
- txdc-9: is active in, IBA | located in, IDA PMID:15009089; IEA
- ubc-12: located in, EXP PMID:21408209; IEA
- ubc-25: located in, EXP PMID:12763049; IEA
- ubxn-2: located in, IDA PMID:23649807; IEA
- ubxn-3: located in, IDA PMID:26842564; IEA
- uev-3: located in, EXP PMID:26657059; IEA
- ufc-1: is active in, IBA | located in, HDA (part of body wall muscle cell) PMID:21611156
- ufd-1: located in, EXP PMID:18728180; IEA
- ufd-2: is active in, IBA | located in, IDA PMID:15294159; EXP PMID:27669035; IEA
- ufd-3: is active in, IBA | located in, IDA PMID:25721663; IEA
- ulp-4: located in, IDA PMID:25187565; IEA
- umps-1: located in, IDA PMID:20148972; IEA
- unc-112: located in, IDA PMID:10893272
- unc-115: located in, IDA PMID:15923631
- unc-116: is active in, IBA | located in, IDA PMID:19605495; IEA
- unc-16: is active in, IBA | located in, IDA PMID:10393177
- unc-23: located in, IDA (part of hypodermal cell) PMID:26435886
- unc-43: is active in, IBA | located in, EXP PMID:16079277; IEA
- unc-51: is active in, IBA | located in, NAS PMID:19377305
- unc-53: located in, IDA PMID:12091307
- unc-6: located in, IDA PMID:8562088
- unc-69: located in, IDA PMID:16725058
- unc-70: located in, IDA PMID:10811831; IEA
- unc-76 (MitMem_reg domain-containing protein;UNC-76): is active in, IBA | located in, IDA PMID:16725058
- unc-94: located in, IDA PMID:24677443
- unc-95: located in, EXP PMID:15210732; EXP PMID:20385102; IEA
- unc-96: located in, IDA PMID:16790495
- usp-46: located in, IDA PMID:21273419; IEA
- vab-3: located in, IDA PMID:9858725; IEA
- vbh-1: located in, IDA PMID:17868112; IDA PMID:22674898
- vet-2: is active in, IBA | located in, IDA PMID:19167332
- vet-6 (Very Early Transcript): is active in, IBA | located in, IDA PMID:19167332
- vha-11: located in, EXP PMID:10846178; IEA
- vha-8: located in, IDA PMID:12853134; IEA
- vhp-1: is active in, IBA | located in, ISS PMID:15116070
- vms-1: located in, IDA PMID:21070972; IEA
- vps-18: located in, IDA PMID:18923146; IEA
- vps-2: located in, HDA (part of body wall muscle cell) PMID:21611156
- vps-34: is active in, IBA | located in, IDA PMID:11927551; IEA
- W03C9.2: located in, HDA (part of body wall muscle cell) PMID:21611156
- wago-4: is active in, IBA | located in, EXP PMID:29791857; IEA
- wdr-5.1: located in, IDA PMID:25124442
- wee-1.3: is active in, IBA | located in, IDA PMID:16466390; IDA PMID:25298536; IEA
- wrm-1: is active in, IBA | located in, IDA PMID:16077003
- wts-1: located in, IDA PMID:19605499; EXP PMID:19737560; IEA
- wwp-1: is active in, IBA | located in, IDA PMID:16236769; IEA
- Y43F8B.2: is active in, IBA | located in, HDA (part of body wall muscle cell) PMID:21611156; IEA
- Y45G5AM.6 (Activin_recp domain-containing protein;Protein sleepless): located in, HDA (part of body wall muscle cell) PMID:21611156
- yap-1 (Yes-associated protein homolog 1): located in, IDA PMID:23396260; IEA
- ZK1053.4: is active in, IBA | located in, IDA PMID:19167332
- znfx-1: located in, EXP PMID:29775580; IEA
- zyg-8: is active in, IBA | located in, IDA PMID:11702948; IEA
- zyg-9: located in, EXP PMID:10085292; EXP PMID:12011109; EXP PMID:12956952; EXP PMID:17666432; 2 more
- zyx-1: located in, EXP PMID:25252943; IEA

Genes annotated directly: located in, ISS; IEA (48):
rps-28 rpl-5 fum-1 rpl-27 tipn-1 snx-17 rps-6 secs-1 srpa-72 iff-2 sesn-1 rpl-11.2 rps-14 rps-13 enol-1 rha-1 acly-1 rpl-6 F37F2.2 cnk-1 mask-1 rps-23 gop-2 rps-26 iff-1
gst-20 rps-9 rps-5 smcr-8 cct-3 rpl-11.1 pelo-1 srpa-68 rop-1 aex-3 rps-21 rpl-13 eef-2 F36D4.5 erfa-1 znf-593 gmn-1 hlh-13 ddb-1 bbs-5 dlg-1 rps-8 rpl-36

Genes annotated directly: located in, IEA (559):
rbm-22, ntl-3, eak-7, rsd-3, rpt-2, ifd-2, eif-3.C, trak-1, aars-1, pas-2, eif-3.L, urm-1, sftd-3, F26E4.5, vgln-1, Y48G10A.1, F38A5.6, K07E8.6, ints-9, gpd-2, M04F3.4, nmt-1, taco-1, gst-29, snr-7,
Y74C10AL.2, pbs-6, map-1, cdd-1, rpt-5, sma-2, gpd-3, sup-12, sec-10, fkh-8, gst-15, gst-24, nucb-1, C10C5.5, M176.9, hap-1, trf-2, tbc-14, copd-1, gst-16, C04E12.4, W09G12.8, prx-1, M142.8, ect-2,
chpf-2, gst-27, gcy-33, pgs-1, gpd-4, prg-1, Y38A10A.7, ags-3, cct-6, gta-1, C36A4.4, mlst-8, snr-3, gstk-1, mtrf-1L, sek-6, ipgm-1, F45G2.9, W04G5.5, gst-12, rho-1, dnj-22, F25G6.8, hprt-1, chmp-7,
ccr-4, gst-8, sec-22, pdk-1, pnk-1, ZK632.4, Y66D12A.8, F44E7.4, asna-1, F54C8.7, glb-1, denn-4, eas-1, Y71H2B.2, dhs-6, exos-7, unc-41, C01G10.9, glo-1, rps-10, ifp-1, moc-6, gst-34, rbx-2, C54E4.5,
cct-8, F42H10.3, unc-98, Y17G9B.5, lsm-8, rpi-2, natc-3, xrn-1, memb-1, pod-1, eif-6, lsm-6, kin-4, rpl-13A, gst-18, C25H3.14, riok-1, eif-3.E, gst-42, F32D8.13, dhs-28, C23G10.7, cest-33, Y70C5C.1, C02G6.2,
pno-1, tpi-1, W04G5.4, snr-6, sma-4, hbs-1, alh-13, gst-26, C03H5.5, eif-3.F, copa-1, pdcd-2, rfgp-1, gpx-2, dab-1, ldh-1, suca-1, jip-1, Y25C1A.13, sek-4, gpx-1, alp-1, F10D7.5, cash-1, bcat-1,
Y51H7C.7, F42F12.4, vps-16, chpf-1, dpyd-1, exos-9, gex-3, yars-1, lars-2, dpf-5, tag-96, ddo-2, mai-2, rbg-2, K10B3.1, copb-1, C17D12.3, chdp-1, tor-2, pbs-3, egl-45, dapk-1, gst-31, mrps-21, C10G11.8,
gcn-1, unc-108, F56F11.4, amph-1, pyc-1, rpt-1, nubp-1, dhod-1, dgk-4, eif-3.H, pas-1, dnj-11, ife-5, M106.3, ubl-5, W09C3.4, exos-8, ztf-7, pbs-7, pas-3, gcy-36, pptr-2, alh-3, W09G3.1, snap-29,
ced-6, tgs-1, pkn-1, pbs-1, psme-4, C25H3.3, pfk-1.1, gst-4, pll-1, eif-3.I, egrh-3, rbg-1, apb-1, gut-2, snf-12, elc-1, F32D8.14, gst-30, dyci-1, unc-57, pars-2, C36B1.14, mars-1, exos-4.1, ppk-2,
tag-68, upp-1, cul-3, ooc-5, sars-1, memb-2, tdrd-3, F35A5.1, gcc-1, vamp-7, tars-1, ptp-5.3, C16C10.8, gst-6, F52C6.4, cope-1, F07C6.4, frg-1, gst-13, gst-3, sur-5, T01D1.4, tald-1, cct-1, mdh-1,
lmp-2, rpl-3, rbx-1, R08D7.7, mtcu-2, dars-1, C44E4.5, crn-5, F23F1.5, gcy-32, kin-32, smg-6, ran-4, dhp-1, copg-1, T08D2.6, cdd-2, gst-2, unc-52, F52B11.2, T07D4.5, cct-4, metl-2, ergi-1, vps-25,
ptp-5.2, gpdh-2, nsf-1, W01G7.4, eif-3.D, rps-2, ubq-1, T06C10.3, Y62E10A.24, aspm-1, C10C5.4, pas-4, alx-1, Y106G6H.14, eri-5, hgrs-1, F49E10.4, ifa-3, Y50D7A.10, gst-38, wdfy-3, gst-43, bris-1, dsh-2, Y50D4B.4,
tub-2, ptp-5.1, F07A11.5, tag-250, rhgf-3, sde-2, sedl-1, lsm-7, eif-3.J, rhi-1, Y54H5A.2, gpd-1, rege-1, gst-22, C36E6.2, R02E12.4, edc-4, rad-23, R12G8.1, ath-1, dbt-1, M01E5.2, hum-7, frm-2, C10C5.3,
eef-1A.1, T28B8.4, nxf-1, emc-5, Y47H9A.1, xpo-2, eps-8, aha-1, iars-2, rpl-8, F58A6.1, ZC190.4, R11E3.1, cisd-3.1, agl-1, rpt-6, gpx-7, R05G6.4, gst-33, tor-1, mms-19, ifb-1, larp-1, enpl-1, rpl-18,
T28B8.3, Y45F3A.9, thum-3, ttc-4, B0228.7, apd-3, jph-1, F19C7.8, rpl-21, pbs-4, gcy-34, cfim-1, Y82E9BR.14, ubq-2, dys-1, cert-1, copb-2, F27D4.7, uso-1, ears-1, cct-7, F10E7.5, cct-5, rab-10, dars-2,
tbc-6, gst-7, copz-1, natc-2, hrpr-1, C24B5.4, pbo-1, Y82E9BR.18, eef-1A.2, ergi-2, mvk-1, unc-44, gst-32, gst-21, F55C10.5, gtbp-1, pnpt-1, emb-8, mrpl-12, rpt-3, tgt-2, ife-3, pycr-1, C27F2.4, rep-1,
vps-54, W06D4.3, unc-59, Y50E8A.6, ints-11, tgt-1, C04E12.5, vps-36, F35F10.1, gst-37, znf-706, pbs-2, dgk-1, rps-18, fau-1, pkhm-2, F58H1.3, W04G5.9, gst-28, znf-622, gex-4, gstk-2, nekl-1, cul-1, rpl-22,
lsm-5, ife-4, Y53G8B.1, lrp-2, cox-17, gst-39, ife-2, ctn-1, ergi-3, dim-1, nmrk-1, snr-1, elpc-2, tag-296, aipr-1, F44E7.9, rpl-17, txl-1, dsh-1, ntl-4, glb-26, eif-3.B, mrps-6, icpp-55, fars-3,
madd-2, abce-1, pas-5, ZK512.4, C06A6.4, gst-9, maf-1, rps-3A, F35A5.8, ipla-6, fre-1, txdc-17, lmtr-5, aex-6, F53H1.3, F09E5.3, snr-4, gst-5, pgk-1, aars-2, ccar-1, dnj-14, K08E4.2, tut-1, mvb-12,
gcy-37, metl-18, pas-6, tag-30, F21D5.7, aqp-4, strt-10, rab-6.2, Y54F10BM.3, skih-2, amdh-1, iars-1, F44A2.5, tct-1, ifa-4, rer-1, disl-2, cdc-37, gpdh-3, tat-5, mrpl-21, rab-8, gcy-35, qars-1, F35B3.7,
Y60A3A.19, Y57G11C.22, dyb-1, emc-6, hars-1, gst-14, nos-1, rpsa-1, pbs-5, snr-5, F27C1.13, gst-35, T10F2.5, erfa-3, ifd-1, tat-6, trx-2, lsm-3, plc-4, C11D2.7, unk-1, ifc-1, gst-17, sbds-1, ifa-1,
F54G2.1, F59A2.5, ltah-1.2, gcy-31, T04C9.1, gfm-1, gdi-1, mff-2, gpi-1, wdr-83, rpt-4, unc-46, tut-2, snx-3, C53H9.2, Y94H6A.7, K07E1.1, gst-19, ZK1321.4, haly-1, txt-11, vti-1, cct-2, T19B10.5, cisd-3.2,
gopc-1, T20D4.3, dyla-1, fem-1, tbcb-1, gsr-1, tsn-1, C17B7.5, sup-17

Genes annotated directly: is active in, IBA (921):
psr-1 C13B9.2 T27C10.9 cyp-33D1 nmy-1 E02A10.3 hsp-16.20 cyp-33C3 fubl-3 bath-42 T10H4.13 F12F6.1 T04A8.7 ZC581.2 C26E6.1 cye-1 tba-1 tra-3 pes-4 T07F12.4 ipla-1 C55A6.10 F53C3.1 D2005.1 warf-1
T11F8.4 hrpk-2 gap-3 hsp-4 gsp-1 arrd-13 C27B7.6 hrde-1 hpk-1 ari-1.2 gfi-2 C05C12.1 gln-5 grl-25 C02B8.6 Y62E10A.13 mib-1 hsp-12.3 cya-1 C36B7.1 bcc-1 arrd-18 skr-4 skr-1 T24A6.1
ttbk-8.2 tag-314 M05D6.1 Y18H1A.4 cyb-2.2 suco-1 cdc-25.2 cah-4 mob-1 ocrl-1 mtpn-1 D2024.1 gakh-1 ubh-4 cdk-2 ate-1 gldi-9 tag-325 W03G9.5 gpa-16 dach-1 asps-1 skr-19 dnj-25 gtnt-39
ftn-1 C55B7.10 acdh-7 skr-21 homt-1 ddx-17 ssu-1 Y92H12BR.7 ZK177.2 tdpt-1 dhs-12 rde-4 T12G3.2 F20G2.2 W03D8.2 cdc-7 ula-1 byn-1 Y56A3A.6 pph-4.2 arrd-16 ubh-1 C24H11.1 drh-1 Y43F4B.10
C44C10.7 arrd-14 pcyt-2.2 skr-18 F44F1.4 F44E5.4 jac-1 unc-15 ptp-4A2 Y54F10AR.1 R13A5.11 mob-2 T03F7.7 xpo-1 acdh-10 tba-4 myo-5 hpo-9 B0001.4 ZK1053.3 cyp-35B2 F13B12.4 bed-2 alh-4 W04G3.5
C30G12.2 deb-1 wee-1.1 pqn-59 D2045.5 K02E10.7 Y69F12A.1 K09C6.8 C25G4.2 unc-97 K09E4.1 R10D12.10 cyp-33C7 pek-1 F49E11.7 Y71F9AL.2 Y51B9A.9 herc-1 acds-10 F19B6.1 F52B5.2 ttbk-5 moc-1 T13B5.9 cki-1
dnbp-1 ppw-2 pyk-2 zen-4 cat-4 F44B9.9 arrd-1 klp-13 eef-1G itsn-1 B0563.7 bag-1 ran-1 lgl-1 ubh-2 K08H2.5 nex-2 gpa-8 trx-4 cha-1 tsen-2 cpi-1 him-6 Y54F10BM.13 gtnt-9
F46B6.5 cec-10 clp-10 Y55F3BR.6 gpa-15 mlk-1 ckb-1 T09B4.4 sodh-2 gsa-1 Y22D7AR.6 cyp-33E1 kel-3 dylt-3 D2045.7 Y69E1A.4 grdn-1 rml-1 fubl-2 Y71G12B.30 gtnt-31 arrd-11 T04A11.1 ubr-4 gpa-5
aakg-2 rnp-5 pyk-1 Y106G6E.1 arrd-28 T05A7.6 F25F2.1 F59E12.15 odr-3 F52C12.2 C53A5.9 pik-1 F09E5.8 gtnt-27 F13E6.1 osg-1 cyp-34A10 C27H6.8 gpcp-2 C45E5.1 Y56A3A.2 cyp-33C2 pak-2 F38E11.6 R02F2.1
marc-5 gtnt-45 ksr-2 cdk-4 C55A6.1 kin-10 bath-41 tnc-2 arc-1 hsp-43 ttc-17 trpp-11 acdh-8 F40F9.10 rmd-2 K07F5.16 skr-6 gtnt-43 T10B10.8 F35H10.6 rars-2 skr-17 D1005.2 C47A4.3 Y47G6A.13
cyp-34A8 arrd-8 gtnt-51 K04C1.5 cysl-3 nape-2 ubc-24 ufm-1 cyp-35B1 myo-6 tbb-4 hum-2 H10E21.5 rcq-5 otub-2 dhs-31 ksr-1 C16D2.1 ZK666.8 F23B12.1 nmy-3 dnj-24 C07H6.2 skr-3 ttbk-4
kel-20 cyp-33C1 Y38E10A.8 cyp-34A5 ppfr-2 cyp-33E3 ZK507.1 C35E7.4 cas-1 F33H2.6 ben-1 cdc-25.4 ckb-2 spd-1 fcho-1 puf-7 rod-1 cth-1 hsp-16.41 cat-2 vab-10 grk-1 dus-2 guk-1 hdl-1
skr-16 gln-6 T05C12.1 K06H7.8 wdr-20 Y48G8AL.15 F25B3.4 gpa-6 gtnt-37 mtcu-1 cat-6 cal-8 Y37E3.17 eel-1 cyp-34A1 C25A6.1 C27D8.1 bath-44 W09G3.6 pgph-2 C36B7.2 exc-5 sdz-8 C56G2.15 valv-1
afmd-1 lipt-1 gpa-11 T12C9.7 mig-15 klp-12 myo-3 cyp-33C6 lfe-2 crn-4 T04A11.4 F46H5.2 mlc-2 acdh-6 nrps-1 dnj-23 lin-45 pcf-11 gtnt-24 eat-3 ctl-2 W03F9.1 F35C11.3 ppw-1 C16C2.4
spop-1 R04A9.7 drp-1 gfrp-1 unc-45 skr-10 ZK697.14 gck-4 ZC373.3 sago-1 oaz-1 K08D12.3 ubc-18 plk-3 Y39B6A.3 cyp-23A1 C18C4.7 C30F12.2 ckb-3 gtnt-35 F56D2.5 pdpr-1 vav-1 F13E6.2 bir-2
K09C6.2 pgph-3 nex-4 ttm-2 ZK596.2 nova-1 ckb-4 cyp-34A9 cmtr-1 prps-1 W06F12.3 W02F12.4 F26H9.5 arrd-19 W01A8.2 csr-1 tba-7 wago-10 dylt-2 rpia-1 mmcm-1 arf-5 cyp-33C9 C55A6.3 Y71H2AM.6
cyp-35A3 cal-3 rmd-3 cyp-33B1 F42A10.5 C49C3.10 hsp-70 tag-52 gpa-7 arrd-9 nuo-4 klp-4 R08C7.8 maa-1 klp-11 tba-8 rbc-2 C17G10.1 C17H11.6 T15B12.2 W09C3.1 pifk-1B zyg-1 W09H1.1 C55C3.8
pdl-1 ctl-1 prk-2 cst-2 F45F2.9 F58G1.3 ttll-12 tasp-1 lgmn-1 C35E7.3 tag-77 arx-4 dtmk-1 skr-5 cpb-2 tom-1 E02H4.6 C23G10.1 citk-2 mat-1 ZK484.6 T07F10.5 T20F7.3 osm-3 T01D1.3
cyp-35A5 F36H12.9 M01B2.12 acdh-5 gtnt-2 dylt-1 ubr-1 mmaa-1 tag-115 gtnt-7 C08F8.6 spe-26 arrd-17 sem-5 mlc-1 K09C6.7 ari-2 T10H4.4 tag-335 cyp-33C4 parg-1 ran-3 C06E4.5 F13G3.6 F48E8.3
klc-1 bpl-1 F21F3.2 cal-4 klp-6 B0218.5 klp-7 T16G12.7 F59A6.4 F42G8.8 wdr-5.3 mec-7 gtnt-34 cyp-35A4 gtnt-29 C55A6.4 F20G2.1 ZK546.2 C26B9.6 cyp-35D1 arl-5 skr-7 mtm-10 C09H5.7 C04B4.2
mob-4 clp-9 fubl-4 arl-3 ctl-3 Y65B4A.9 klp-20 fnta-1 sdpn-1 ttbk-8.1 marc-4 ZK1098.3 pfd-4 C34D4.2 dhps-1 kel-8 spe-57 gpa-18 R04B3.2 dcap-2 gtnt-56 arrd-26 pifk-1A figl-1 cyp-34A2
R119.5 clp-8 F41G3.5 rilp-1 F46H5.7 shq-1 emb-27 pat-4 cyp-33C11 skr-15 cysl-4 F44E2.6 bir-1 T18D3.9 pitp-1 K10H10.7 prk-1 F40E3.5 pfd-5 nmy-2 cyp-36A1 T24C12.3 cyp-33C12 myo-2 ipmk-1
klp-19 jmjd-4 T26E3.4 sma-5 sax-2 Y73C8B.5 ceh-86 C55A6.6 lip-1 C03C10.2 gck-2 afmd-2 hsp-16.21 cya-2 gskl-2 rmd-1 nape-1 bah-2 cka-2 hmp-2 M01B2.13 amx-3 ttbk-6 F22B7.9 cyp-35C1
gtnt-48 pcyt-2.1 C35E7.2 F26B1.5 skr-2 egc-2 C49C8.1 ZK354.9 gpa-14 C04H5.1 arrd-2 spe-6 cyp-33E2 C04B4.4 F39F10.2 mtm-5 prde-1 arrd-25 F44E5.5 ZK643.2 arrd-22 cdc-25.3 pph-1 cyp-35A2 wrn-1
eif-1.A F56D2.2 nsun-2 cyp-34A6 kel-10 ZK430.5 ndk-1 klp-18 C24H11.2 nex-3 gtnt-57 F46B6.4 prp-19 argn-1 C37C3.12 uba-2 etr-1 K03A1.4 C44H4.6 cah-3 Y41C4A.8 R02D1.2 cmtr-2 C35E7.5 odc-1
C18B12.4 hsp-16.48 F39C12.1 ctps-1 F38E1.3 ZK1058.3 viro-2 Y105C5A.24 F49C12.15 skr-20 F16B12.7 arrd-24 tag-191 rpn-5 F32D8.4 rpn-11 K11H12.9 vab-19 rga-1 Y47D3A.14 wdr-5.2 C38C3.4 cyp-33C5 T10D4.6 hsp-3
inso-1 hum-1 F45F2.10 Y106G6D.4 R13H9.6 C53A5.11 B0280.2 Y48B6A.10 M01B2.10 cyb-2.1 gtnt-41 T25B9.2 mob-3 cdk-7 Y49F6B.9 cyp-33D3 mlck-1 asd-1 hcp-2 unc-54 cmd-1 F33D11.7 adh-1 acsd-1 cyts-1
ttbk-7 JC8.4 Y57E12AL.6 coel-1 H05L14.1 cal-2 K10D2.8 mdh-2 mtm-1 tba-2 hum-5 hsp-16.49 tbb-1 K02F3.12 C14A4.13 C04G2.10 ubxn-1 ubr-5 ZK938.11 C35D10.12 bath-40 C28H8.3 T20G5.9 cyp-33C8 cal-1
gtnt-12 C34C12.6 fnip-2 acbp-4 tag-124 wago-5 uda-1 gpa-1 zyg-12 ttbk-3 hum-10 cyd-1 pyr-1 R08A2.2 F26A1.3 aakg-1 tba-9 arrd-4 hasp-1 myo-1 gtnt-42 Y53F4B.1 F13B12.6 gtnt-17 acbp-3
adpr-1 skr-14 ckc-1 Y97E10AR.6 gtnt-40 uba-5 ari-1.4 Y52B11A.3 ftn-2 mut-7 cah-6 T04A11.5 cyp-34A7 C04G6.4 F54H5.2 spe-55 ubxn-6 hsp-17 cpb-3 unc-26 seld-1 K11C4.1 F08F1.9 gpa-10 T04A11.2
imph-1 T27A8.3 R11D1.1 hpo-11 fox-1 B0207.7 tbcc-1 arrd-5 marb-1 spk-1 gpb-2 F20D6.6 glo-4 ccpp-1 fubl-1 T25D3.3 aos-1 cyp-35B3 rde-1 cyp-35A1 dyf-5 C06A1.3 tba-5 gcn-2 ivns-1
F30A10.3 cst-1 T19D12.5 Y71F9AL.10 ttbk-2.1 C28A5.6 fbxo-11.2 hdl-2 M7.7 F47D12.7 gln-3 arf-1 F22D6.9 gpa-2 tofu-7 aak-1 cas-2 gpa-13 tbb-2 C04B4.1 arrd-23 alkb-1 gtnt-8 gtnt-3 ZK938.1
Y73B6A.1 cdc-25.1 F11F1.1 F16A11.1 uba-1 ced-2 hsp-25 F52H3.6 ari-1.3 hda-5 pat-6 F22F1.2 ZK945.8 pgph-1 maea-1 R10H10.7 C34B2.3 rskn-1 R186.3 kel-1 vig-1 T26A5.6 arrd-10 aakg-4 gpcp-1
K09E9.4 R02C2.1 F53B6.5 pqbp-1.1 gtnt-1 ZK1128.7 ZC477.2 citk-1 gpa-3 ptp-8 gtnt-16 arrd-6 VY10G11R.1 Y57A10A.13 hasp-2 F28C10.3 ift-20 wsp-1 dph-7 msra-1 ZK354.6 M57.2 C02F5.3 tba-6 F22H10.1
galt-1 sinh-1 gpa-17 F10G7.10 cah-5 Y40H4A.2 qdpr-1 Y39G8C.2 F10D7.3 tbb-6 F37A4.5 arrd-3 C50F4.10 dnj-17 alh-5 fhod-1 ZK354.2 vwa-8 Y105E8A.14 F46B6.6 hsp-6 ttbk-2.2 T23G5.2 ctg-2 dna-2
puf-3 hda-10 ubh-3 arrd-7 gpa-4 basl-1 C25H3.1 kin-35 sip-1 ctg-1 gpb-1 Y47D9A.1 aakg-3 C56C10.6 C09D4.3 pat-10 cysl-2 mfb-1 meic-1 puf-11 flr-4 arr-1 unc-104 mcm-3AP klp-15
rskn-2 M117.3 rmd-6 Y48C3A.20 F39F10.3 cbl-1 rsks-1 gtnt-18 sago-2 F53E4.1 ndrr-2 C16C8.18 mec-12 mbl-1 F59A7.7 Y47D3A.21 C31C9.6 mina-1 sup-46 cyp-33A1 R148.3

Genes annotated directly: is active in, IBA | located in, IEA (143):
- aakb-1 (5'-AMP-activated protein kinase subunit beta-1)
- aakb-2 (Association with the SNF1 complex (ASC) domain-containing protein)
- aass-1 (Saccharopine dehydrogenase)
- abhd-14 (AB hydrolase-1 domain-containing protein)
- adss-1 (Adenylosuccinate synthetase)
- aprt-1 (Adenine phosphoribosyltransferase)
- arf-6 (ADP-ribosylation factor 6)
- atg-7 (Ubiquitin-like modifier-activating enzyme ATG7)
- B0207.6 (GPN-loop GTPase 2)
- btbd-10 (BTB domain-containing protein)
- C02D5.4 (Glutathione S-transferase omega)
- C06A12.3 (GSKIP domain-containing protein)
- C14B1.3 (F-box domain-containing protein)
- C29F7.3 (UMP-CMP kinase 1)
- C53A5.17 (tRNA (guanine(37)-N(1))-methyltransferase)
- C55A6.7 (DeHydrogenases, Short chain)
- cdk-14 (Protein kinase domain-containing protein)
- chk-2 (Serine/threonine-protein kinase chk-2)
- chkr-2 (non-specific serine/threonine protein kinase)
- clp-1 (Calpain clp-1)
- clp-3 (Calpain catalytic domain-containing protein)
- clp-4 (Calpain clp-4)
- clp-6 (Calpain catalytic domain-containing protein)
- clp-7 (Calpain catalytic domain-containing protein)
- clu-1 (Clustered mitochondria protein homolog)
- cth-2 (Putative cystathionine gamma-lyase 2)
- dnpp-1 (Aspartyl aminopeptidase)
- dpt-1 (Dipeptidyl peptidase 3)
- E02H1.6 (Adenylate kinase isoenzyme 6 homolog)
- ecps-1 (Proteasome component Ecm29 N-terminal domain-containing protein)
- ensa-1 (mRNA stability protein)
- exc-4 (Chloride intracellular channel exc-4)
- exl-1 (Chloride intracellular channel exl-1)
- F09C12.2 (Mitogen-activated protein kinase)
- F23H11.4 (Rho-GAP domain-containing protein)
- F25B5.3 (5'-nucleotidase;Putative cytosolic 5'-nucleotidase 3;Transposase)
- F29B9.1 (Protein-lysine N-methyltransferase CELE_F29B9.1)
- F33A8.4 (CTCHY-type domain-containing protein)
- F38B2.4 (Adenylate kinase isoenzyme 1)
- F40F8.1 (UMP-CMP kinase;UMP-CMP kinase 2)
- fars-1 (phenylalanine--tRNA ligase)
- fars-2 (phenylalanine--tRNA ligase)
- fbf-1 (Fem-3 mRNA-binding factor 1)
- fbf-2 (Fem-3 mRNA-binding factor 2)
- gid-2 (RING-Gid-type domain-containing protein)
- gln-1 (glutamine synthetase)
- gln-2 (putative glutamine synthetase)
- goa-1 (Guanine nucleotide-binding protein G(o) subunit alpha)
- gst-44 (Glutathione S-transferase omega)
- gsto-1 (Glutathione transferase omega-1)
- gsto-2 (putative glutathione transferase omega-2)
- gsto-3 (GST N-terminal domain-containing protein;Glutathione-dependent dehydroascorbate reductase)
- gyg-2 (glycogenin glucosyltransferase)
- haao-1 (3-hydroxyanthranilate 3,4-dioxygenase)
- hda-6 (Histone deacetylase 6;UBP-type domain-containing protein;histone deacetylase)
- hint-1 (Histidine triad nucleotide-binding protein 1)
- hpo-15 (Amine oxidase domain-containing protein)
- hpo-27 (Maestro heat-like repeat-containing protein family member 1 homolog)
- hpo-29 (N-alpha-acetyltransferase 16, NatA auxiliary subunit)
- hsp-16.1 (Heat shock protein Hsp-16.1/Hsp-16.11)
- hsp-16.11 (Heat shock protein Hsp-16.1/Hsp-16.11)
- hum-4 (Myosin motor domain-containing protein)
- hum-8 (Myosin motor domain-containing protein)
- iffb-1 (Eukaryotic translation initiation factor 5B)
- imb-1 (Importin N-terminal domain-containing protein)
- imb-2 (Importin N-terminal domain-containing protein)
- imb-3 (Importin N-terminal domain-containing protein)
- inos-1 (Inositol-3-phosphate synthase)
- ints-3 (SOSS complex subunit A homolog)
- iscu-1 (NIF system FeS cluster assembly NifU N-terminal domain-containing protein)
- jtr-1 (Protein JTB)
- K08B12.3 (Haloacid dehalogenase-like hydrolase domain-containing protein 2)
- kars-1 (Lysine--tRNA ligase)
- kgb-2 (Stress-activated protein kinase JNK)
- kynu-1 (Kynureninase)
- lap-1 (Leucine aminopeptidase 1)
- lap-2 (Putative aminopeptidase W07G4.4)
- lelo-1 (GSKIP domain-containing protein)
- let-754 (Adenylate kinase)
- lhpp-1 (Phospholysine phosphohistidine inorganic pyrophosphate phosphatase)
- magi-1 (Guanylate kinase;Membrane-associated guanylate kinase, WW and PDZ domain-containing protein 2;PDZ domain-containing protein)
- map-2 (Methionine aminopeptidase 2)
- mapk-15 (Mitogen-activated protein kinase 15)
- moc-3 (Molybdopterin-synthase sulfurtransferase)
- mpk-2 (Mitogen-activated protein kinase)
- nars-1 (Asparagine--tRNA ligase, cytoplasmic)
- nrde-3 (Nuclear RNAi defective-3 protein)
- ola-1 (Obg-like ATPase 1)
- paa-1 (putative serine/threonine-protein phosphatase PP2A regulatory subunit)
- pac-1 (GTPase-activating protein pac-1;PH domain-containing protein;Rho-GAP domain-containing protein)
- pars-1 (proline--tRNA ligase)
- pfas-1 (putative phosphoribosylformylglycinamidine synthase)
- phkg-1 (Protein kinase domain-containing protein;phosphorylase kinase)
- pmk-1 (Mitogen-activated protein kinase pmk-1)
- pqn-68 (D-aminoacyl-tRNA deacylase)
- puf-8 (PUM-HD domain-containing protein)
- qns-1 (Glutamine-dependent NAD(+) synthetase;NAD/GMP synthase domain-containing protein)
- R06A10.4 (Protein kinase domain-containing protein)
- R53.5 (Peroxiredoxin-like 2A)
- R74.7 (Putative tRNA (cytidine(32)/guanosine(34)-2'-O)-methyltransferase)
- rhgf-1 (Guanine nucleotide exchange factor)
- siah-1 (E3 ubiquitin-protein ligase siah-1)
- smap-1 (Arf-GAP domain-containing protein)
- smg-1 (Serine/threonine-protein kinase smg-1)
- smg-3 (MIF4G domain-containing protein)
- snr-2 (putative small nuclear ribonucleoprotein-associated protein B)
- spe-15 (Myosin VI cargo binding domain-containing protein;Myosin motor domain-containing protein)
- T16G12.6 (Exportin-T)
- T20B12.7 (Anamorsin homolog)
- T22D1.3 (CBS domain-containing protein;Inosine-5'-monophosphate dehydrogenase)
- T25G3.3 (60S ribosomal export protein NMD3)
- T28D6.6 (Developmentally-regulated GTP-binding protein 1;OBG-type G domain-containing protein)
- tbc-13 (TBC1 domain family member 13)
- tbc-19 (TBC1 domain family member 2B)
- tbc-2 (PH domain-containing protein)
- tes-1 (uncharacterized protein)
- tli-1 (CUE domain-containing protein)
- trf-1 (TNF Receptor Associated Factor (TRAF) homolog)
- trxr-1 (Thioredoxin reductase 1;thioredoxin-disulfide reductase)
- trxr-2 (putative glutathione reductase 2)
- unc-75 (RRM domain-containing protein)
- vps-4 (vesicle-fusing ATPase)
- wago-1 (Argonaute protein wago-1)
- wars-1 (Tryptophan--tRNA ligase, cytoplasmic)
- xpo-3 (Exportin-T)
- xpo-7 (Exportin-7)
- Y106G6E.4 (putative 5-formyltetrahydrofolate cyclo-ligase)
- Y10G11A.1 (5'-nucleotidase)
- Y110A7A.9 (WD repeat-containing protein 11;WD_REPEATS_REGION domain-containing protein)
- Y17G7B.17 (Myeloid leukemia factor)
- Y39E4B.6 (IK cytokine;Smad nuclear-interacting protein 1)
- Y43F4A.1 (Leishmanolysin-like peptidase)
- Y48C3A.18 (Threonylcarbamoyl-AMP synthase)
- Y69A2AR.16 (Exportin-4)
- Y71F9AL.1 (tRNA (guanine(10)-N(2))-methyltransferase TRMT11)
- Y71G12B.17 (Phosphatidylinositol transfer protein N-terminal domain-containing protein)
- Y71H2AM.1 (N(6)-L-threonylcarbamoyladenine synthase)
- Y71H2AM.20 (Serine/threonine-protein phosphatase 2A activator)
- Y92H12A.2 (E3 ubiquitin-protein ligase;HECT-type E3 ubiquitin transferase)
- Y92H12BL.5 (diphosphoinositol-polyphosphate diphosphatase)
- ZC373.5 (putative methylthioribulose-1-phosphate dehydratase)
- ZK353.9 (PITH domain-containing protein ZK353.9)
- ZK470.1 (Mpv17-like protein 2)

Genes annotated directly: is active in, IBA | located in, ISS; IEA (22):
cblc-1, vrk-1, ccpp-6, cbs-2, T03F6.3, brap-2, elpc-4, vps-39, kin-20, sta-2, F25B5.6, kcmf-1, mxt-1, ZK673.2, wnk-1, impt-1, hum-6, hecw-1, cra-1, dyn-1, zak-1, nepr-1

Genes annotated directly: located in, ISS (7):
aldo-1 aldo-2 cnep-1 mtl-1 sphk-1 tmem-258 Y46G5A.28

Shown not to apply (1):
- azin-1 (AntiZyme INhibitor;Antizyme inhibitor 1;BRCA1): is active in, IBA

Complexes and other annotated entities (9):
- atg-5-atg-12-atg-16.1-atg-16.2 complex: located in, NAS PMID:24185444
- daf-16-par-5 complex: located in, NAS PMID:16777605
- Nascent polypeptide-associated complex: located in, NAS PMID:22957041
- COP9 signalosome complex: located in, NAS PMID:12781129
- daf-16-ftt-2 complex: located in, NAS PMID:17098225
- Glycogen synthase-glycogenin complex: located in, IDA PMID:24982189
- epg-6-atg-2 complex: located in, IDA PMID:21802374
- pph-6-saps-1 phosphatase complex: located in, IDA PMID:20040490
- unc-51-atg-13 complex: located in, NAS PMID:19377305
